Gene set: origin recognition complex
Species: Homo sapiens
Database: Harmonizome dataset COMPARTMENTS Text-mining Protein Localization Evidence Scores
Description: A multisubunit complex that is located at the replication origins of a chromosome. (Gene Ontology, GO_0000808)
Set type: cellular component
Association: protein-cellular component associations from automated text-mining of biomedical literature
Measurement: association by text-mining

Genes (123):
- CDC6 (cell division cycle 6)
- MCM2 (minichromosome maintenance complex component 2)
- MCM7 (minichromosome maintenance complex component 7)
- CDT1 (chromatin licensing and DNA replication factor 1)
- ORC3 (origin recognition complex subunit 3)
- MMUT (methylmalonyl-CoA mutase)
- LRWD1 (leucine rich repeats and WD repeat domain containing 1)
- MCM3 (minichromosome maintenance complex component 3)
- GMNN (geminin DNA replication inhibitor)
- CDC7 (cell division cycle 7)
- DBF4 (DBF4-CDC7 kinase regulatory subunit)
- ORC5 (origin recognition complex subunit 5)
- KAT7 (lysine acetyltransferase 7)
- CDC45 (cell division cycle 45)
- ORC4 (origin recognition complex subunit 4)
- CDK2 (cyclin dependent kinase 2)
- ORC2 (origin recognition complex subunit 2)
- MCM6 (minichromosome maintenance complex component 6)
- MCM10 (minichromosome maintenance 10 replication initiation factor)
- LMNB2 (lamin B2)
- NXPE2 (neurexophilin and PC-esterase domain family member 2)
- MCM4 (minichromosome maintenance complex component 4)
- NXPE4 (neurexophilin and PC-esterase domain family member 4)
- PCNA (proliferating cell nuclear antigen)
- TEN1 (TEN1 subunit of CST complex)
- DCANP1 (dendritic cell associated nuclear protein 1)
- ORC1 (origin recognition complex subunit 1)
- MCM5 (minichromosome maintenance complex component 5)
- EFNA5 (ephrin A5)
- ORC6 (origin recognition complex subunit 6)
- RCN3 (reticulocalbin 3)
- ASPH (aspartate beta-hydroxylase)
- POLD1 (DNA polymerase delta 1, catalytic subunit)
- RNASEH2B (ribonuclease H2 subunit B)
- KPNA6 (karyopherin subunit alpha 6)
- OCM (oncomodulin)
- ATXN10 (ataxin 10)
- OCM2 (oncomodulin 2)
- HMGA1 (high mobility group AT-hook 1)
- MDN1 (midasin AAA ATPase 1)
- ZMYM3 (zinc finger MYM-type containing 3)
- CBX5 (chromobox 5)
- CBR1 (carbonyl reductase 1)
- TOP1 (DNA topoisomerase I)
- CINP (cyclin dependent kinase 2 interacting protein)
- SERTAD1 (SERTA domain containing 1)
- RFC1 (replication factor C subunit 1)
- DHFR (dihydrofolate reductase)
- GINS4 (GINS complex subunit 4)
- MCM9 (minichromosome maintenance 9 homologous recombination repair factor)
- DKK4 (dickkopf Wnt signaling pathway inhibitor 4)
- BRD2 (bromodomain containing 2)
- WDR83 (WD repeat domain 83)
- PXK (PX domain containing serine/threonine kinase like)
- GAGE12F (G antigen 12F)
- GAGE12I (G antigen 12I)
- ALDOB (aldolase, fructose-bisphosphate B)
- H3-7 (H3.7 histone (putative))
- H3-3A (H3.3 histone A)
- H3-3B (H3.3 histone B)
- TICAM2 (TIR domain containing adaptor molecule 2)
- PLK1 (polo like kinase 1)
- TIMM8B (translocase of inner mitochondrial membrane 8 homolog B)
- ATR (ATR checkpoint kinase)
- FOXG1 (forkhead box G1)
- KDM2A (lysine demethylase 2A)
- SMYD3 (SET and MYND domain containing 3)
- PRIM1 (DNA primase subunit 1)
- MRE11 (MRE11 double strand break repair nuclease)
- SGF29 (SAGA complex associated factor 29)
- MAP3K1 (mitogen-activated protein kinase kinase kinase 1)
- DDAH2 (DDAH family member 2, ADMA-independent)
- SLBP (stem-loop histone mRNA binding protein)
- KMT5B (lysine methyltransferase 5B)
- H4C6 (H4 clustered histone 6)
- H4C5 (H4 clustered histone 5)
- H4C14 (H4 clustered histone 14)
- H4C8 (H4 clustered histone 8)
- H4C4 (H4 clustered histone 4)
- H4C9 (H4 clustered histone 9)
- H4C15 (H4 clustered histone 15)
- H4C11 (H4 clustered histone 11)
- H4C1 (H4 clustered histone 1)
- H4C2 (H4 clustered histone 2)
- H4C12 (H4 clustered histone 12)
- H4C3 (H4 clustered histone 3)
- H4C13 (H4 clustered histone 13)
- H4C16 (H4 histone 16)
- ATM (ATM serine/threonine kinase)
- MBD4 (methyl-CpG binding domain 4, DNA glycosylase)
- CDK1 (cyclin dependent kinase 1)
- CKAP5 (cytoskeleton associated protein 5)
- DFFA (DNA fragmentation factor subunit alpha)
- RAD50 (RAD50 double strand break repair protein)
- NOB1 (NIN1 (RPN12) binding protein 1 homolog)
- CDC25A (cell division cycle 25A)
- DDB1 (damage specific DNA binding protein 1)
- RECQL (RecQ like helicase)
- RFC3 (replication factor C subunit 3)
- SLC28A1 (solute carrier family 28 member 1)
- RFC5 (replication factor C subunit 5)
- RFC4 (replication factor C subunit 4)
- TOM1 (target of myb1 membrane trafficking protein)
- CEP152 (centrosomal protein 152)
- CCDC88A (coiled-coil and HOOK domain protein 88A)
- HARS1 (histidyl-tRNA synthetase 1)
- DNAH8 (dynein axonemal heavy chain 8)
- CCNA1 (cyclin A1)
- CALU (calumenin)
- DTL (denticleless E3 ubiquitin protein ligase adapter)
- CDC14A (cell division cycle 14A)
- ITM2B (integral membrane protein 2B)
- AKR1C3 (aldo-keto reductase family 1 member C3)
- RFC2 (replication factor C subunit 2)
- PHF20 (PHD finger protein 20)
- CDKN1A (cyclin dependent kinase inhibitor 1A)
- MSH4 (mutS homolog 4)
- SKP2 (S-phase kinase associated protein 2)
- CHAF1A (chromatin assembly factor 1 subunit A)
- RECQL4 (RecQ like helicase 4)
- BACE1 (beta-secretase 1)
- PRTN3 (proteinase 3)
- MPO (myeloperoxidase)
